Organism: Homo sapiens
Source: Harmonizome dataset InterPro Predicted Protein Domain Annotations
Set type: protein domain
Association: protein-protein domain associations by sequence similarity to domain signatures
Measurement: association by computational motif search

Genes (7):
CHAT, CPT1A, CPT1B, CPT1C, CPT2, CRAT, CROT

Set: Acyltransferase ChoActase/COT/CPT
Link: https://www.ebi.ac.uk/interpro/entry/IPR000542
